# basement membrane

Organism: Homo sapiens
Source: Gene Ontology annotations
Aspect: cellular component
Evidence codes: IBA biological aspect of ancestor; IC inferred by curator; IDA direct assay; IEA electronic annotation; ISS sequence or structural similarity; NAS non-traceable author statement; TAS traceable author statement

A collagen-containing extracellular matrix consisting of a thin layer of dense material found in various animal tissues interposed between the cells and the adjacent connective tissue. It consists of the basal lamina plus an associated layer of reticulin fibers.

Genes annotated directly (36):
- COLQ (collagen like tail subunit of asymmetric acetylcholinesterase): located in, TAS PMID:9689136
- USH2A (usherin): located in, IDA PMID:12433396; IEA
- COL4A4 (collagen type IV alpha 4 chain): located in, IDA PMID:2211832; IEA
- NID2 (nidogen 2): is active in, IBA | located in, IDA (part of skin epidermis) PMID:22952693; TAS PMID:9733643; IEA
- APLP1 (amyloid beta precursor like protein 1): located in, TAS PMID:9521588
- DST (dystonin): located in, TAS PMID:2461961
- COL6A1 (collagen type VI alpha 1 chain): is active in, IEA
- DAG1 (dystroglycan 1): is active in, IBA | located in, IDA PMID:19348877; IEA
- EFEMP2 (EGF-like fibulin extracellular matrix protein 2): located in, TAS PMID:10601734; ISS; IEA
- FBN1 (fibrillin 1): located in, IDA PMID:3536967
- LAMC1 (laminin subunit gamma 1): is active in, IBA | located in, IDA PMID:14557481; IDA PMID:15159456; NAS PMID:1678389; IDA (part of skin epidermis) PMID:22952693; 2 more
- CD151 (CD151 molecule (Raph blood group)): part of, IDA PMID:23302890
- AGRN (agrin): is active in, IBA | located in, IDA PMID:9405491; IEA
- CASK (calcium/calmodulin dependent serine protein kinase): colocalizes with, IDA PMID:18664494 | part of, IDA PMID:18664494; IEA
- FREM3 (FRAS1 related extracellular matrix 3): located in, ISS
- LAMB2 (laminin subunit beta 2): is active in, IBA | located in, IDA (part of trophoblast cell) PMID:10964500; IDA PMID:14557481; NAS PMID:1678389; IDA PMID:2099832; 2 more
- ERBIN (erbb2 interacting protein): located in, TAS PMID:10878805
- AMTN (amelotin): is active in, IBA | located in, IEA; ISS PMID:16787391
- THBS4 (thrombospondin 4): located in, IDA PMID:17927980
- ACHE (acetylcholinesterase (Yt blood group)): located in, NAS PMID:16289501; IEA
- COL8A2 (collagen type VIII alpha 2 chain): located in, NAS PMID:2019595; IEA
- TINAG (tubulointerstitial nephritis antigen): located in, IDA PMID:1762287; IEA
- HSPG2 (heparan sulfate proteoglycan 2): located in, TAS (part of vasculature) PMID:21126803; TAS (part of skin of body) PMID:8621634; IEA
- LAMA4 (laminin subunit alpha 4): is active in, IBA | located in, IDA PMID:14557481; TAS PMID:7959779; IEA
- LAMA1 (laminin subunit alpha 1): is active in, IBA | located in, IDA (part of trophoblast cell) PMID:10964500; NAS PMID:1678389; IDA PMID:2099832; IEA
- NID1 (nidogen 1): located in, NAS PMID:1678389; IDA (part of keratinocyte) PMID:22952693; IEA
- COL4A6 (collagen type IV alpha 6 chain): located in, IDA PMID:7657706; IDA PMID:9671947; IEA
- LAMA5 (laminin subunit alpha 5): is active in, IBA | located in, NAS PMID:11821406; IDA PMID:14557481; IEA
- LAMB1 (laminin subunit beta 1): is active in, IBA | located in, IDA PMID:14557481; NAS PMID:1678389; IDA PMID:2099832; TAS PMID:3493487; 1 more
- ANG (angiogenin): located in, IDA PMID:15166501
- COL4A5 (collagen type IV alpha 5 chain): located in, IDA PMID:7657706; IDA PMID:9671947; IEA
- COL4A1 (collagen type IV alpha 1 chain): located in, IC (part of capillary; part of skin of body) PMID:23065703; IEA
- COL4A3 (collagen type IV alpha 3 chain): located in, IDA PMID:10766752; IEA
- LAMA2 (laminin subunit alpha 2): is active in, IBA | located in, IDA PMID:14557481; NAS PMID:1678389; IDA PMID:2099832; TAS PMID:2185464; 1 more
- COL7A1 (collagen type VII alpha 1 chain): is active in, IBA | located in, TAS PMID:9375848; IEA
- LAMA3 (laminin subunit alpha 3): located in, TAS PMID:8586427; IEA

Genes annotated directly: is active in, IBA | located in, IEA (9):
- EGFLAM (EGF like, fibronectin type III and laminin G domains)
- LAMC3 (laminin subunit gamma 3)
- LAMB3 (laminin subunit beta 3)
- COL15A1 (collagen type XV alpha 1 chain)
- CCDC80 (coiled-coil domain containing 80)
- SMOC2 (SPARC related modular calcium binding 2)
- SMOC1 (SPARC related modular calcium binding 1)
- VWA2 (von Willebrand factor A domain containing 2)
- LAMB4 (laminin subunit beta 4)

Genes annotated directly: is active in, IBA (7):
COL9A3, MEGF11, COL16A1, NTN5, COL13A1, COL24A1, COL22A1

Genes annotated directly: located in, IEA (44):
MMRN2 COL8A1 NTN1 ANXA2 LOXL1 VWC2 SPN FN1 TIMP3 COL5A1 ACTA2 SPARC PAPLN TGFBI ADAMTS1 SERPINF1 EFNA5 VTN ENTPD2 FREM2 COL18A1 COL28A1 EGFL6 ENTPD1 DLG1
LAMC2 TNC ANXA2P2 RELL2 THBS2 HMCN2 MEGF9 FREM1 FBLN1 NTN4 COL4A2 AMELX TIMP1 COL2A1 ACAN LAD1 VWA1 COL17A1 ITGA6

Genes annotated directly: located in, ISS; IEA (5):
FRAS1, HMCN1, LOXL2, P3H2, PXDN

Complexes and other annotated entities (3):
- Laminin221-nidogen complex: located in, NAS PMID:1678389
- Laminin211-nidogen complex: located in, NAS PMID:1678389
- Laminin111-nidogen complex: located in, NAS PMID:1678389

Further genes annotated to more specific terms (55):
- AEBP1 (AE binding protein 1)
- BMPER (BMP binding endothelial regulator)
- CILP (cartilage intermediate layer protein)
- CILP2 (cartilage intermediate layer protein 2)
- COCH (cochlin)
- COL19A1 (collagen type XIX alpha 1 chain)
- CRELD1 (CRELD disulfide isomerase 1)
- CRIM1 (cysteine rich transmembrane BMP regulator 1)
- ECM1 (extracellular matrix protein 1)
- EDIL3 (EGF like and discoidin domains 3)
- EFEMP1 (EGF-like fibulin extracellular matrix protein 1)
- FBLN2 (fibulin 2)
- FBLN5 (fibulin 5)
- FBLN7 (fibulin 7)
- FBN2 (fibrillin 2)
- FBN3 (fibrillin 3)
- FGL2 (fibrinogen like 2)
- GAS6 (growth arrest specific 6)
- IGFBP1 (insulin like growth factor binding protein 1)
- IGFBP2 (insulin like growth factor binding protein 2)
- IGFBP3 (insulin like growth factor binding protein 3)
- IGFBP4 (insulin like growth factor binding protein 4)
- IGFBP5 (insulin like growth factor binding protein 5)
- IGFBP6 (insulin like growth factor binding protein 6)
- IGFBP7 (insulin like growth factor binding protein 7)
- IGFBPL1 (insulin like growth factor binding protein like 1)
- LGI1 (leucine rich glioma inactivated 1)
- LGI2 (leucine rich repeat LGI family member 2)
- LGI3 (leucine rich repeat LGI family member 3)
- LGI4 (leucine rich repeat LGI family member 4)
- LTBP1 (latent transforming growth factor beta binding protein 1)
- LTBP2 (latent transforming growth factor beta binding protein 2)
- LTBP3 (latent transforming growth factor beta binding protein 3)
- LTBP4 (latent transforming growth factor beta binding protein 4)
- MATN2 (matrilin 2)
- MATN3 (matrilin 3)
- MATN4 (matrilin 4)
- MMRN1 (multimerin 1)
- NELL1 (neural EGFL like 1)
- NPNT (nephronectin)
- NTN3 (netrin 3)
- NTNG1 (netrin G1)
- NTNG2 (netrin G2)
- OIT3 (oncoprotein induced transcript 3)
- PCOLCE (procollagen C-endopeptidase enhancer)
- PCOLCE2 (procollagen C-endopeptidase enhancer 2)
- POSTN (periostin)
- PXDNL (peroxidasin like)
- RSPO1 (R-spondin 1)
- RSPO2 (R-spondin 2)
- RSPO3 (R-spondin 3)
- RSPO4 (R-spondin 4)
- SLIT2 (slit guidance ligand 2)
- SLIT3 (slit guidance ligand 3)
- THSD4 (thrombospondin type 1 domain containing 4)

Identifier: GO:0005604
Parent terms: is a extracellular matrix
Child terms with annotated genes: solid phase of basement membrane (103); gel phase of basement membrane (2)
